Set: PMC9284688-40104 2022 730 MOESM1 ESM.xlsx-HS Vs CON In Females-Gene Symbol MAP3K14
Species: Homo sapiens
Database: Enrichr library Rummagene kinases
Study: PMC9284688
Set type: gene sets mined from supplementary tables of open-access papers
Resource: https://rummagene.com/

Genes (265):
ABHD17A ACACA ACAP3 ACBD5 ADAP1 ANAPC11 ANAPC2 ANKRD11 ANTKMT AP2A1 AP2M1 AP5Z1 APELA ARFRP1 ARHGDIA ASB10 ASPDH ATP5F1D AURKAIP1 B3GALT6 B3GNT8 B9D1 BAHCC1 BAIAP2 BASP1
BCAM BCAR1 BCL2L1 BICRA BRD1 BRF1 CAPN15 CASKIN2 CASZ1 CBFA2T3 CCBE1 CDC42EP5 CDKN1C CDKN2C CEP131 CHMP1A CHPF CHTF18 CLDN5 CLTA COL18A1 COL4A2 COL6A2 COMTD1 CRIP2
CSPG4 CSTB CTBP1 CTTN DDX3X DGCR6 DGCR6L DIDO1 DMAP1 DNAAF5 DOK7 DTYMK DUSP22 DVL1 DVL1P1 DYNC2I2 EGFL7 EID1 EIPR1 EMC10 EMILIN1 EPN1 EPN2 EVA1B EVL
FAF2 FAM43A FANCA FARP2 FBXL15 FBXL17 FBXL18 FBXW5 FKBP15 FLCN FSCN1 FYCO1 FZD8 G6PD GATD1 GATD3 GCSH GPC1 GPSM1 GPT GTSE1 HBQ1 HCFC1 HCFC1R1 HEXD
HGS HIC1 HLX HM13 HMGB2 HOMER3 HTRA3 HTT IGFALS INF2 INPP5E INTS1 IRAK1 IRF2BP1 JAG2 JUND KIAA2013 KLF2 KMT5C LAMA5 LENG8 LETM1 LLGL1 LRATD1 LRP3
LRRC45 LRWD1 LYPD1 LZTS2 MAMDC4 MAPK1 MCRIP1 MDK MED25 METTL26 MIB2 MICOS10-NBL1 MIEF2 MMP23B MPG MRPL11 MRPS12 MRPS26 MTA1 MTG2 MYDGF NAA60 NBL1 NCAM2 NCOR1
NDC1 NDUFAB1 NDUFB10 NDUFS6 NDUFV3 NELFA NFKBIB NKD2 NOP53 NOTCH1 NPRL3 NR2C2 NR3C1 NSD2 NSG1 NSMF NUDT14 NUMA1 NUMBL OGFR PCYOX1L PEX10 PHLDA2 PHRF1 PIM3
PKD1 PLEC PLXNB3 POFUT2 POLD1 PPARGC1B PPDPF PPP6R1 PPP6R2 PRDX4 PRKAA2 PRR12 PRXL2B PSMD8 PSMG4 PTPN1 PTRH1 PXDC1 PXDN PYCR3 RAI1 RAP2B REX1BD RGS19 RHBDD3
RINT1 RNF166 RNF20 RNH1 RNPEPL1 RREB1 RXRA SART1 SCAF1 SCAND1 SCARF2 SCRIB SELENOH SH3TC1 SIRT5 SIVA1 SIX5 SKI SLC16A3 SLC19A1 SLC35H1 SLC75A1 SMARCE1 SNRNP70 SPACDR
SPAG8 SPSB3 SPTY2D1 SREBF1 SRP9 SSBP4 TAB2 TCEA2 TCOF1 TELO2 THAP11 THBD TIGD2 TMEM11 TNRC18 TOLLIP TONSL TP53I13 TPGS1 TRAF2 TRIP6 TSLIG3B TSSC4 TTYH3 UBE2O
UCKL1 VWA1 WDR90 WFIKKN1 YDJC YEATS4 YIF1B ZC3H3 ZFYVE21 ZNF219 ZNF444 ZNF503 ZNF575 ZNF771 ZNHIT3
